forebrain morphogenesis
Macaca mulatta, Gene Ontology annotations

The process in which the anatomical structures of the forebrain are generated and organized. The forebrain is the anterior of the three primary divisions of the developing chordate brain or the corresponding part of the adult brain (in vertebrates, includes especially the cerebral hemispheres, the thalamus, and the hypothalamus and especially in higher vertebrates is the main control center for sensory and associative information processing, visceral functions, and voluntary motor functions).

Identifier: GO:0048853
Synonyms: prosencephalon morphogenesis
Parent terms: is a anatomical structure morphogenesis; part of forebrain development; part of brain morphogenesis
Aspect: biological process
Evidence codes: IEA electronic annotation

Genes annotated directly (2):
- SMO (smoothened, frizzled class receptor): involved in, IEA
- TUBA4A (tubulin alpha 4a): involved in, IEA
